Organism: Homo sapiens
Source: Probes & Drugs

Targets (8):
- CYSLTR2 (cysteinyl leukotriene receptor 2): biochemical pActivity 4.85
- TRPM8 (transient receptor potential cation channel subfamily M member 8): blocker; cellular pActivity 5.41
- TRPM2 (transient receptor potential cation channel subfamily M member 2): antagonist; biochemical pActivity 5.8; cellular pActivity 5.77
- TRPC3 (transient receptor potential cation channel subfamily C member 3): blocker
- TRPC6 (transient receptor potential cation channel subfamily C member 6): blocker
- TRPA1 (transient receptor potential cation channel subfamily A member 1): cellular pActivity 4.55
- PLA2G1B (phospholipase A2 group IB): biochemical pActivity 4.66
- CYSLTR1 (cysteinyl leukotriene receptor 1): biochemical pActivity 4.85

Compound: ACAA
